negative regulation of leukocyte mediated cytotoxicity
Homo sapiens, Harmonizome dataset GO Biological Process Annotations

Any process that stops, prevents, or reduces the rate of leukocyte mediated cytotoxicity. (Gene Ontology, GO_0001911)

Link: http://amigo.geneontology.org/amigo/term/GO:0001911
Set type: biological process
Association: gene-biological process associations from curated gene annotations
Measurement: association by literature curation

Genes (9):
IL7R, PTPRC, LILRB1, MICA, SERPINB9, PPP3CB, ARRB2, SERPINB4, HLA-E
